Lung V2 (HLCA)-ann Level 3-Lymphatic EC Proliferating
Homo sapiens, Enrichr library Azimuth 2023

Set type: marker genes of a cell type
Resource: https://azimuth.hubmapconsortium.org/

Genes (9):
LSM2, MARCKS, TUBB, COX20, EID1, ECSCR, HMGN2, HMGN1, ARPC1A
